Organism: Sus scrofa
Source: Gene Ontology annotations
Aspect: biological process
Evidence codes: IBA biological aspect of ancestor

Genes annotated directly (1):
- MEIKIN (meiotic kinetochore factor): involved in, IBA

GO term: meiosis I sister chromatid cohesion
The cell cycle process in which sister chromatids of a replicated chromosome are joined along the entire length of the chromosome during meiosis I.
Identifier: GO:0010789
Synonyms: meiotic sister chromatid cohesion involved in meiosis I
Parent terms: is a meiotic sister chromatid cohesion
